Organism: Escherichia coli K-12
Source: Gene Ontology annotations
Aspect: molecular function
Evidence codes: IBA biological aspect of ancestor; IDA direct assay; IMP mutant phenotype

Genes annotated directly (2):
- dauA (aerobic C4-dicarboxylate transporter DauA): enables, IDA PMID:23278959
- dctA (C4 dicarboxylate/orotate:H(+) symporter): enables, IMP PMID:4346810; IBA

Further genes annotated to more specific terms (4):
- dcuA (C4-dicarboxylate transporter DcuA)
- dcuB (anaerobic C4-dicarboxylate transporter DcuB)
- dcuC (anaerobic C4-dicarboxylate transporter DcuC)
- ttdT (L-tartrate:succinate antiporter)

GO term: succinate transmembrane transporter activity
Enables the transfer of succinate, the dianion of ethane dicarboxylic acid, from one side of a membrane to the other.
Identifier: GO:0015141
Parent terms: is a C4-dicarboxylate transmembrane transporter activity
Child terms with annotated genes: succinate:fumarate antiporter activity (3); tartrate:succinate antiporter activity (1)
